Organism: Mus musculus
Source: miEAA, GO Annotations indirect mature

microRNAs (4):
- mmu-miR-140-5p
- mmu-miR-190a-5p
- mmu-miR-297a-5p
- mmu-miR-541-5p

microRNA set: chloride channel complex (GO:0034707)
